Gene set: TMA108
Organism: Saccharomyces cerevisiae
Source: YeastEnrichr library PPI Hubs BioGRID 2018
Set type: interaction partners of the named gene

Genes (218):
ACC1, ADE3, ADE5, ALD5, ARB1, ARO1, ASN1, ASN2, ATP2, BEM2, BMH1, BRE1, BRE5, CCR4, CCT8, CDC33, CDC39, CDC48, CIT1, CLU1, DBP10, DBP2, DCP2, DED1, DHH1,
EDC3, EGD1, EGD2, ENO2, FAS1, FAS2, FBA1, FUN12, GAL10, GCD11, GCN1, GLT1, GPM1, GSC2, GUS1, HEF3, HEK2, HEL2, HSC82, HSP104, HSP150, HSP60, HSP82, HYP2, IDP1,
IMD2, IMD3, IMD4, ISW1, KAP123, LSM12, MAP1, MBF1, MDH3, MDM20, MIS1, MOT2, MRD1, MTR4, MYO2, MYO4, NAB2, NAB6, NAM7, NAT1, NEW1, NIP1, NOT3, NOT5, NPL3,
NUG1, PAT1, PBP1, PBP4, PDC1, PDR5, PET9, PFK1, PGI1, PHB1, PHB2, PHO4, PIR1, POR1, PRT1, RBG1, RKR1, RLI1, RNQ1, RPG1, RPL10, RPL11A, RPL12A, RPL13A, RPL13B,
RPL14A, RPL15A, RPL16A, RPL16B, RPL17A, RPL17B, RPL18A, RPL19A, RPL1A, RPL20A, RPL22A, RPL23A, RPL24A, RPL24B, RPL25, RPL26A, RPL27A, RPL28, RPL2A, RPL3, RPL30, RPL31A, RPL31B, RPL33B, RPL35A,
RPL36A, RPL36B, RPL38, RPL43A, RPL4A, RPL4B, RPL5, RPL6A, RPL6B, RPL8A, RPL8B, RPL9A, RPL9B, RPO21, RPP0, RPP1B, RPP2A, RPP2B, RPS0A, RPS0B, RPS12, RPS14A, RPS14B, RPS15, RPS16A,
RPS18A, RPS19A, RPS1A, RPS2, RPS21A, RPS21B, RPS22A, RPS24A, RPS4A, RPS7A, RPS7B, RPS8A, RPS9A, RPS9B, RRB1, RRP5, SBP1, SCP160, SEC16, SHM1, SHM2, SIS1, SKI3, SLH1, SNR18,
SRO9, SSA4, SSB2, SSC1, SSD1, SSZ1, STI1, STM1, SUI2, SUP35, SUP45, SYH1, TCB1, TCB2, TCB3, THS1, TIF1, TIF34, TIF35, TIF4631, TIF4632, TMA108, TMA46, TPI1, UBP3,
URA2, VBA4, VMA1, VMA2, VPH1, VTC2, VTC3, VTC4, XRN1, YCF1, YDJ1, YEF3, YGR054W, YLR419W, YME2, YRA1, YTM1, ZUO1
